# branched-chain amino acid catabolic process

Organism: Homo sapiens
Source: Harmonizome dataset GO Biological Process Annotations 2025
Set type: biological process
Association: gene-biological process associations from curated gene annotations
Measurement: association by literature curation

The chemical reactions and pathways resulting in the breakdown of amino acids containing a branched carbon skeleton, comprising isoleucine, leucine and valine. (Gene Ontology, GO_0009083)

Genes (19):
- ECHS1 (enoyl-CoA hydratase, short chain 1)
- IVD (isovaleryl-CoA dehydrogenase)
- SOAT1 (sterol O-acyltransferase 1)
- DBT (dihydrolipoamide branched chain transacylase E2)
- HSD17B10 (hydroxysteroid 17-beta dehydrogenase 10)
- MCCC2 (methylcrotonyl-CoA carboxylase subunit 2)
- HIBADH (3-hydroxyisobutyrate dehydrogenase)
- LDHD (lactate dehydrogenase D)
- ACADSB (acyl-CoA dehydrogenase short/branched chain)
- BCKDK (branched chain keto acid dehydrogenase kinase)
- BCKDHA (branched chain keto acid dehydrogenase E1 subunit alpha)
- HMGCL (3-hydroxy-3-methylglutaryl-CoA lyase)
- SLC25A44 (solute carrier family 25 member 44)
- MCCC1 (methylcrotonyl-CoA carboxylase subunit 1)
- HMGCLL1 (3-hydroxy-3-methylglutaryl-CoA lyase like 1)
- PPM1K (protein phosphatase, Mg2+/Mn2+ dependent 1K)
- BCKDHB (branched chain keto acid dehydrogenase E1 subunit beta)
- ALDH6A1 (aldehyde dehydrogenase 6 family member A1)
- HIBCH (3-hydroxyisobutyryl-CoA hydrolase)

Link: http://amigo.geneontology.org/amigo/term/GO:0009083
